Organism: Sus scrofa
Source: Gene Ontology annotations
Aspect: molecular function
Evidence codes: IBA biological aspect of ancestor; IEA electronic annotation; IPI physical interaction; ISS sequence or structural similarity; NAS non-traceable author statement

Genes annotated directly (4):
- FAS (Fas cell surface death receptor): enables, IEA; ISS
- MBP (myelin basic protein): enables, IPI with UniProtKB:P0DP23 PMID:19855925; IPI with UniProtKB:P0DP24 PMID:19855925; IPI with UniProtKB:P0DP25 PMID:19855925
- MYO6 (myosin VI): enables, NAS PMID:10519557; IPI with UniProtKB:P62149 PMID:15037754
- ATP5IF1 (ATP synthase inhibitory factor subunit 1): enables, ISS

Genes annotated directly: enables, IEA (49):
- ADORA2A (adenosine A2a receptor)
- AKAP12 (A-kinase anchoring protein 12)
- AKAP5 (A-kinase anchoring protein 5)
- ATP2B4 (ATPase plasma membrane Ca2+ transporting 4)
- CACNA1C (calcium voltage-gated channel subunit alpha1 C)
- CALD1 (caldesmon 1)
- CAMK2A
- CAMSAP1
- CAMSAP2
- CAMSAP3
- CDK5RAP2 (CDK5 regulatory subunit associated protein 2)
- CFAP221 (cilia and flagella associated protein 221)
- DAPK1 (death associated protein kinase 1)
- DRC9 (dynein regulatory complex subunit 9)
- EEF1A1 (eukaryotic translation elongation factor 1 alpha 1)
- EEF2K (eukaryotic elongation factor 2 kinase)
- FKBP8 (FKBP prolyl isomerase 8)
- GAP43 (growth associated protein 43)
- GEM (GTP binding protein overexpressed in skeletal muscle)
- IQCB1 (IQ motif containing B1)
- KCNN4 (potassium calcium-activated channel subfamily N member 4)
- KCNQ1 (potassium voltage-gated channel subfamily Q member 1)
- KCNQ3 (potassium voltage-gated channel subfamily Q member 3)
- MAP6 (microtubule associated protein 6)
- MAP6D1 (MAP6 domain containing 1)
- MARCKS (myristoylated alanine rich protein kinase C substrate)
- MARCKSL1 (MARCKS like 1)
- MYO1E (myosin IE)
- MYO7A (myosin VIIA)
- MYO9B (myosin IXB)
- NGFR (nerve growth factor receptor)
- NOS1 (nitric oxide synthase 1)
- NOS2 (nitric oxide synthase 2)
- NOS3 (nitric oxide synthase 3)
- NRGN (neurogranin)
- PHKA1 (phosphorylase kinase regulatory subunit alpha 1)
- PHKA2 (phosphorylase kinase regulatory subunit alpha 2)
- PHKB (phosphorylase kinase regulatory subunit beta)
- PHKG1 (phosphorylase kinase catalytic subunit gamma 1)
- PHKG2 (phosphorylase kinase catalytic subunit gamma 2)
- REM1 (RRAD and GEM like GTPase 1)
- RRAD (RRAD, Ras related glycolysis inhibitor and calcium channel regulator)
- RYR2 (ryanodine receptor 2)
- SLC24A4 (solute carrier family 24 member 4)
- SLC8A1 (solute carrier family 8 member A1)
- SPHK1 (sphingosine kinase 1)
- TPRG1L (tumor protein p63 regulated 1 like)
- TRPV5 (transient receptor potential cation channel subfamily V member 5)
- UBR4 (ubiquitin protein ligase E3 component n-recognin 4)

Genes annotated directly: enables, IBA (12):
ASPM, CAMK1D, CAMK1G, CAMK4, CAMKV, I3LTW2, MAPKAPK2, MKNK2, PNCK, SPA17, UNC13A, UNC13C

Genes annotated directly: enables, IEA; IBA (6):
- CAMK2B
- CAMK2D
- CAMK2G
- KCNN1 (potassium calcium-activated channel subfamily N member 1)
- KCNN2 (potassium calcium-activated channel subfamily N member 2)
- KCNN3 (potassium calcium-activated channel subfamily N member 3)

Genes annotated directly: enables, IBA; IEA (9):
ENKUR IQCF1 IQGAP1 IQGAP2 IQGAP3 PCP4 PLCB3 PPP3CA PPP3CB

GO term: calmodulin binding
Binding to calmodulin, a calcium-binding protein with many roles, both in the calcium-bound and calcium-free states.
Identifier: GO:0005516
Parent terms: is a protein binding
